Organism: Rattus norvegicus
Source: Rat Genome Database disease ontology annotations
Evidence codes: IEP expression pattern; ISO sequence orthology

Genes annotated directly (4):
- Gata1 (GATA binding protein 1): ISO PMID:18078130
- Hba-a1 (hemoglobin alpha, adult chain 1): susceptibility, ISO PMID:39944919
- Hba-a2 (hemoglobin alpha, adult chain 2): susceptibility, ISO PMID:39944919
- Hmox1 (heme oxygenase 1): IEP PMID:23537263

Further genes annotated to more specific terms (6):
- Dnm1l (dynamin 1-like)
- Fis1 (fission, mitochondrial 1)
- Gucy1a1 (guanylate cyclase 1 soluble subunit alpha 1)
- Hspa1a (heat shock protein family A (Hsp70) member 1A)
- Hspa1b (heat shock protein family A (Hsp70) member 1B)
- Mfn2 (mitofusin 2)

Disease: Altitude Sickness
Multiple symptoms associated with reduced oxygen at high ALTITUDE.
Identifier: DOID:9005785
Synonyms: acute hypobaric hypoxia; Altitude Hypoxia; Altitude Hypoxias; Monge's disease; Mountain Sickness
Parent terms: is a Respiration Disorders
Child terms with annotated genes: Pulmonary Edema of Mountaineers (7)
